Organism: Homo sapiens
Source: ChEA3 tissue library, other lower GI
Content: genes co-expressed with the factor in samples of this tissue

Co-expressed genes (300):
FBXL21P, ZNF849P, RP11-478C6.6, BNIP3P15, DCAF12L2, ZNF729, RP11-420K14.3, NUCKS1, HMGB1, AC073415.2, SCML2P2, RP11-611L7.2, MTPN, AC007204.3, VN1R93P, MSANTD3-TMEFF1, ZNF726, RANP4, UBE2FP3, SUB1P1, ASNSP3, NAP1L1, AC026369.1, ZNF840P, RP11-478C6.5,
RUMY4, OOSP1P2, RP11-746P2.3, CYCSP34, MT-ATP8, ADAMTS20, RP11-79C6.1, MCIDAS, ANP32E, RP11-142C4.4, EIF4A2P1, TMEFF1, RP11-390G14.1, GOLGA8CP, CTC-260E6.9, NHS, RP11-242D8.2, RP11-454L9.2, LRRIQ3, RP11-255H23.5, MTCO3P17, RP11-562I5.1, AC079753.5, RP11-724O16.1, RERGL,
SMIM17, PTGES3, RP11-3B12.4, GASK1B, TMPRSS11CP, DEK, RP11-258C19.4, FAM81A, AC139103.1, CBLN4, ZNF732, RP11-562I5.2, CTD-2561J22.2, MSTN, RP11-517P14.7, CMB9-14B22.1, CETN4P, RP11-386M24.1, AK3P2, RUMY3, RP11-678L1.1, CTD-3105H18.4, NUF2, AC006116.22, RP11-458F8.1,
ARL5AP3, DUXAP1, TRA2A, FGF8, BNIP3P17, MZT1, AGGF1P3, RP11-210N13.1, CTD-2623N2.3, PCNP, RP11-379B18.1, ZNF367, NUDT21, CTC-471J1.10, NIPSNAP3B, MTCO2P17, DSCC1, HMGN1P13, ZNF878, HNRNPH1, PCDHA3, ANKRD26P4, ARL15, TSLIG3B, RAB6C,
DSG4, CTD-2542C24.14, ZNF833P, DUTP6, FOXD4L5, PGRMC1, PSIP1, P2RY14, RP11-475C16.1, PABPC4L, C18orf54, MTND4P15, POLR2KP1, ECEL1P2, DPY19L2P4, TRIM60P18, IFT80, MYBL1, CD24, TIMM9P2, CNTNAP3P1, KL, RP11-173M1.5, HNRNPA1P4, CTD-2299I21.1,
PTGES3P2, RPL7P29, PNISR, TAS2R10, RP11-167N4.4, ST8SIA6, RBBP4, HNRNPA3P12, AGGF1P2, OSTCP1, DPY19L1, DPPA3P2, RP11-686D22.3, RP1-7G5.5, EIF1AX, BNIP3P18, MROH9, ZNF728, ZNF209P, DENR, ARL13A, ZNF117, BNIP3P39, HMGN1, BNIP3P30,
SYCP2, USP1, SLC22A16, NXT2, SRSF10, TMEM263, HNRNPA2B1, RP13-210D15.8, RP11-326C3.16, SETP17, YAP1, ZRANB2, OR10AE1P, DCD, PIGFP1, AC005357.1, GPM6B, RP11-278J20.2, RP11-344N17.3, RP3-468K18.6, RLN2, NME8, SPATA2P1, PJVK, RP3-408N23.4,
RP11-797H7.1, AP1S2, RMI1, GNL2P1, SMC4, SLC25A36, SRSF11, ZNF887P, SET, NOXRED1, B3GALNT1, ERVFRD-3, PLCZ1, RUMY2, RP11-574M7.1, RP11-35D5.4, AC133551.1, SLCO1B7, VN1R51P, VN1R108P, VPS26A, DUS4L, NDUFAF4P3, TDRD15, ELOVL4,
PHF6, BMS1P16, CTD-2124B8.2, RP11-586E1.1, LLNLF-18A12.1, CATSPERE, RP11-397J20.1, E2F7, ZNF730, TMEM123, RP11-568K15.2, RP11-266L9.3, TP53TG3F, DNAJC10, LRRC39, ZFP2, LLNLF-191C12.1, HESX1, GTF2A1, HOXA9, YWHAZP4, PPP4R4, EDDM3B, AC008914.1, CT55,
PLK4, RP11-349G13.3, SNX6P1, TTC14, BBS10, RP11-110I1.5, SEPTIN14, KARS1P3, CDC42P3, AC004383.3, AL138706.1, MTATP6P26, ZSCAN4, WNT16, EDNRA, MS4A6E, RP11-795A2.3, RPS3AP3, CGGBP1, AL109927.1, GXYLT1, BMI1, RP11-161H23.8, CT45A11P, TMEM167B,
CDK1, CCNE2, RP11-753C18.8, DCPH1, MTCO2P16, TTK, HAT1, KATNBL1P6, ZNF680P1, BIVM, RP11-382D8.3, FGFR1OP2, ZNF770, FBXO5, RP11-606M12.1, CTD-2062F14.2, RPSAP72, UBE2U, PARPBP, FAM76B, DCAF12L1, FANCL, AC087350.1, RP11-809H16.3, SERTM1,
SERP1, ZNF572, CCP110, CCDC82, RPS3AP53, RAD23B, NFYB, DEPDC1, BNIP3P16, ACTR2, KLRF1, TLCD4-RWDD3, TMED10P2, TMEM170B, SFPQ, ZNF670, SHCBP1, MATN3, SPIN4, IGF1, GCSH, RSL24D1P8, RP11-793H4.1, CYYR1, DDIAS

Transcription factor: DBX2 (developing brain homeobox 2)
